Gene list: Cortical subplate
Species: Mus musculus
Database: Enrichr library Allen Brain Atlas
Set type: genes expressed above or below the brain average in a brain structure
Resource: http://www.brain-map.org/

Up-regulated or higher (301):
A1cf, Aacs, Abca8b, Abhd14b, Abhd16a, Aco1, Actl6b, Acvr2a, Adam10, Adcy6, Adora2a, Aff3, Akap1, Akirin1, Alkbh8, Ankra2, Ap3s1, Arf3, Arhgdia, Armc8, Ascc2, Ash1l, Bnc1, Atoh8, B3gnt2,
B4galt3, B4galt6, Bag2, Bhlhb9, Blcap, Bmp3, Bmp4, Brd7, Btbd9, Btla, C10ORF35, C10ORF90, C12ORF66, C12ORF71, C3ORF14, C5ORF52, Cacna1b, Cacnb1, Casp3, Catsperb, Ccdc54, Cckbr, Cdc34, Cdh4, Cenpt,
Cep55, Chmp1a, Chmp1b, Clk2, Clspn, Cnot1, Cnot7, Col23a1, Col4a1, Cpsf3, Cpt1c, Crnkl1, Crtc2, Csnk2a1, Csrnp2, Cwc22, Cwc25, Cyb5b, Cyld, Cyp8b1, Dab2ip, Dach1, Ddost, Des, Dgkb,
Diablo, Disc1, Dkk2, Drd1, Drd2, Eef1e1, Eefsec, Efna1, Egfl8, Egln2, Eif2ak3, Eif2b2, Eipr1, Emid1, Epn2, Exoc7, Fam110c, Fam120a, Fam120c, Fam162a, Fat1, Fbf1, Fbxl16, Fbxl6, Fbxo45,
Fem1a, Fndc3a, Fstl3, Gabrb1, Galk2, Gas1, Gas2l3, Gata3, Gdf5, Glod4, Glt8d1, Gmeb1, Gmip, Gnao1, Gnb4, Gng2, Gpd2, Gpr155, Gprin3, Gps2, Grhl1, Gtf2f2, Hace1, Hic1, Hif1a,
Hinfp, Hint2, Hip1, Hmbs, Hmgcr, Hs3st2, Hspa1l, Ift56, Igsf21, Ikbkb, Ilf2, Ilkap, Ino80, Insyn2a, Ints7, Irx6, Itga2b, Elk3, Kcnv2, Kctd11, Kctd4, Kctd6, Kif23, Klk9, Krt23,
L2hgdh, Lag3, Lamb3, Lancl2, Lcmt1, Ldaf1, Lime1, Lmo7, Lpcat3, Lpl, Lrriq1, Lsm12, Lsm14b, Ltn1, Lxn, Lypd1, Macrod2, Man2b1, Mbtd1, Meaf6, Meig1, Hgf, Mindy4, Mmadhc, MORC2,
Mpdu1, Mphosph6, Mxd4, Necab2, Negr1, Neo1, Nkain2, Nr2f1, Nr2f6, Nras, Nudcd3, Nudt14, Ocrl, Opn1sw, Oprk1, Otof, Otulinl, Parp14, Pcgf1, Pcif1, Pcsk9, Pde7b, Pex5, Pik3r5, Plk4,
Ccn3, Pnrc1, Poc1a, Polr2k, Polr3h, Ppan, Ppp1r15b, Ppp1r7, Prkag2, Prkci, Prpf39, Prph, Prr3, Psph, Ptdss2, Pth2r, Ptprc, Ptprg, Ptrh2, Ptx3, Pyy, Rab43, Rarb, Rasd2, Rbfox1,
Rcan1, Rgs9, Riok3, Riox2, Rmnd1, Rnf121, Rnf138, Rnf167, Rps6ka5, Samd4b, Samd7, Sbsn, Scn11a, Scyl1, Sdk1, Selplg, Serpina9, Siglecg, Slc10a7, Slc17a4, SLC22A24, Slc35f5, Slc4a10, Slc68a1, Slc9a2,
Slc9a4, Slitrk5, Smpd4, Snrnp27, Snx12, Sptlc1, Ssr3, Stim1, Stom, Tacr1, Taf1a, Taok1, Tbpl1, Tceal5, TCTE3, Tctn3, Tex10, Tfdp1, Tfpt, Thbs3, Thoc3, Thra, Tmem11, Tmem138, Tmem247,
Tmem9, Tnr, Tomm6, Tpd52, Traf1, Trappc6b, Trhr, Trpc4ap, Txndc15, Ube2q1, Ulbp1, Usp10, Usp24, Utp4, Vkorc1l1, Vps4a, Wtip, Xkr7, Xpo7, Xrcc6, Zc3h14, Zfp148, Zfp346, Zfp366, Zfp697,
ZNF395

Down-regulated or lower (300):
Crppa, Slc39a14, Mmp15, Fzd6, Dnmt3b, Kctd5, Plod1, Anxa4, Sytl3, Hus1, Pdcl2, Plcd1, Id1, Ptger1, Pmp22, Crygn, Klhl1, Or51e1, Glud1, Map4k2, Cwf19l2, Slc39a13, Cpxm1, Taf5, Ermp1,
Mkrn2, Hadhb, Spag4, Epyc, Slc4a2, Uap1l1, Idh2, Tsc22d3, Stk33, Msl1, Casp9, Rc3h1, Fmnl3, Odf4, Ncoa4, C16ORF62, Fads6, Casp8, Cdk5, SERPINB1, Rft1, Pabir2, ZNF251, Hepacam2, Sox15,
Nr2e3, Mmel1, Wnt2b, Mrps11, Mapk12, Galm, C20ORF141, Csf1, Col15a1, Crebzf, Pdcd2l, Isca2, Nkrf, Slc16a3, Acsm4, Rab37, Pias3, Nkain4, ZNF567, Caprin2, Slc38a2, Ttbk2, Vwce, Slc38a1, Cebpg,
Zic5, Dkk4, Itga2, Cfh, Prkra, Cst8, Tm9sf4, B3gat3, Ccdc120, Pex13, Mc3r, Dydc2, Osbpl7, Kntc1, Cyb5d1, Col4a5, Tpra1, Eif1b, Tspan8, Golim4, SERHL2, Orai1, Tubb1, Sgcg, Fancc,
Klf1, Ephb3, Pgghg, Or4c3, Ltc4s, Cd3g, Hormad1, Itga3, Zfp30, Gatm, Rassf4, Mrpl19, Coro6, Esyt1, Samd3, Gpr183, Gnb3, Plcxd2, Msto1, Chtf18, Hvcn1, Cib1, Fchsd2, Tpcn2, Serpind1,
Cryba4, Ing1, Pigh, Utf1, Pank2, Prr5l, Hjurp, Cubn, Steap2, Psmb9, Agtrap, Or52h1, Endog, Acbd3, Gemin7, Cited1, Scgn, C3ORF20, Itpr3, Mkrn3, Pld5, Nrf1, Plg, Dennd4b, Ttc38,
Shc1, Arhgap12, Snx22, Slc25a15, Urod, Timm8a1, Kcnj8, Kcnj10, Anxa1, P2rx6, Arhgef40, Vegfb, Vsx2, Mpzl3, Cyyr1, Dtwd2, Tpo, Glra1, Mgp, Ttc34, Kirrel2, Apeh, Itga8, Anxa5, Capn2,
Mitd1, Taf9b, Sdsl, Ly6g6c, Grm6, Tspan12, Plin3, Slc18a2, Padi2, Ahcyl2, Wnt6, P2rx5, Tnfsf13b, Slc11a2, Cxcl5, Mcm8, G6pdx, Tmem126b, Higd1a, Mtss1, Ctif, Krt81, Crebl2, Fgf18, Scn1a,
Vamp1, Icmt, Nfyc, Slc4a9, Tifa, Il17rc, Fnta, Fermt3, Hcrtr1, Hepacam, Pkn3, Cd151, Trmu, Pip5kl1, Med8, Lrrc3c, Usp50, Kctd8, Cyp27a1, Il17rb, Myl9, C16ORF13, Ndufc1, Adipor2, Ptgds,
Zcrb1, Il6st, Smc1a, Isl1, Ntn4, Prpsap2, Vav1, Nsmaf, Mier1, Crlf2, Phactr4, Smarcd2, Ppm1n, C20ORF196, Prdx1, TRIM6-TRIM34, Ccdc61, Ankrd55, Cldn12, Itfg2, Tjp3, Timp1, Rinl, Cdr2l, Auh,
Ces4a, Klk14, Zfp182, Nmral1, Lrig1, Fam170b, Serpinf1, Pappa2, Chpt1, Tmco1, Akap12, Tektl1, Hcn4, Itih3, Gjb6, Kcnh8, Mtm1, Stard9, ZNF726, Or52b4, Sall4, C6ORF118, Pilra, Glra4, Glrx5,
Slc25a39, Gcsh, Nol7, Panx2, Nrbp1, Coxfa4l2, Rttn, Ociad1, Kcng4, Nbas, Prom2, Haus4, Grid2ip, Arhgef10, Rnf13, Maoa, C16ORF52, Pla2g12a, Rnf152, Suv39h2, Parva, Prrx2, Lsm5, Zcchc17, Klk6
